Set of Hit genes at level 2 to 6
Homo sapiens, Enrichr library Enrichr Users Contributed Lists 2020

Set type: gene lists contributed by users
Resource: https://maayanlab.cloud/Enrichr

Genes (614):
ABHD4, ACE, ACOT4, ACOX2, ACTR1A, ADRA1B, ALDH4A1, ALDOA, ALKBH8, AMPD2, AMZ1, ANGEL2, ANGPTL1, ANXA3, AP1S1, APIP, ARTN, ARX, ATAD3A, ATAD3B, ATAD3C, ATP2A1, ATRN, ATXN1, ATXN3,
AWAT2, B4GALT6, BAK1, BAP1, BATF3, BBS2, BCL2, BDKRB2, BID, BLOC1S1, BOC, BRAP, BRF1, BRS3, C1R, C1S, C2CD5, CA12, CA9, CACNB1, CALM2, CALM3, CAMK2A, CAMP, CAPN15,
CAPZB, CARD10, CARTPT, CASQ1, CASQ2, CASZ1, CBS, CCL5, CCND1, CCR4, CCR5, CD163, CD1D, CD2, CD46, CD84, CDC16, CDC25B, CDC25C, CDC37, CDH15, CDH5, CDK2, CDK3, CDK4,
CDK5R1, CDK5R2, CDKN1A, CDKN2A, CDR2, CDX2, CELSR2, CENPB, CEP57, CETN1, CETN2, CHD4, CHRNE, CHST11, CIB4, CLDN11, CLDN7, CLGN, CNGB3, CNKSR2, CNOT3, CNTN3, CNTNAP2, COASY, COL6A2,
COL6A3, COMT, COX5B, COX7C, CPT1A, CR1, CR1L, CRCP, CRH, CRHBP, CRHR1, CRX, CSAD, CTBS, CTNND2, CTSL, CTSV, CXCR1, CYB5R1, CYB5R3, CYC1, CYP2A13, CYP2A6, CYP2A7, CYP2B6,
CYP3A5, CYP4F3, DAXX, DBX2, DCK, DCTD, DCXR, DDX1, DDX23, DDX3X, DECR1, DES, DFFB, DHDH, DHFR, DHFR2, DHODH, DHPS, DHRS3, DLD, DLG2, DNAJB2, DNAJB9, DNAJC5, DOC2B,
DPEP2, DRD2, DUSP11, DVL3, DYNLRB1, E2F7, EFHD2, EFNB1, EIF1AX, EIF1AY, EIF2S1, EIF3F, EIF3J, EIF4G2, EIF4G3, ELAVL4, ELF3, ELF4, ELOVL4, ENC1, ENO3, EPHA10, ERCC4, EREG, ERF,
ERH, ESCO2, ESRRB, EVC, EVI5, EXD2, F10, FBP2, FBXO4, FCN1, FCN2, FCRL2, FGF13, FGF18, FGF2, FGFR4, FGR, FH, FKBP1B, FKBP5, FKBP8, FLRT2, FMNL3, FOLR2, FOLR3,
FOXF2, FOXI1, FOXN1, FOXO3, FOXP4, FPGS, FRAT1, FUBP1, FUBP3, FUCA1, FUS, FZD10, GABPA, GABRA6, GALNTL6, GAN, GATA1, GATA2, GATA6, GBP5, GCLC, GEMIN2, GJA5, GJB1, GJB3,
GP1BB, GPATCH4, GPR146, GPR155, GPR31, GPRC5B, GPRC5D, GPT2, GRIN2C, GSTO2, GTF3C5, GUCA1A, GUCA1ANB-GUCA1A, GULP1, GZMK, HAGH, HCAR1, HDLBP, HECTD2, HEMK2, HERC1, HGS, HINT1, HMGA2, HMGN3,
HNRNPA1, HNRNPA1L2, HNRNPA1L3, HNRNPM, HOXC13, HPCAL1, HPGD, HPX, HRC, HRK, HSD17B3, HSP90AA1, HSP90AA4P, HSPA1A, HSPA1B, HSPA1L, HSPA9, HUNK, IFT88, IGF1, IGF2, IGF2BP3, IL1R2, IL2RG, INHBE,
INS, IRF5, IRX2, ISL1, IST1, ITIH1, JDP2, KCNS2, KCTD3, KCTD6, KCTD9, KDELR1, KDR, KHDRBS2, KIAA0319, KIF2B, KLHL5, KLK9, KRT75, L3MBTL4, LAT2, LATS2, LBP, LBR, LCK,
LCLAT1, LCP1, LDHB, LEF1, LGALS2, LGI3, LHCGR, LINC02210-CRHR1, LMO2, LRBA, LRRC15, LRRC52, MADCAM1, MALL, MAP1S, MAP2K3, MAP3K8, MAP4K1, MAP7, MAPT, MATN1, MATN2, MATN3, MBD2, MBTPS1,
MDFI, MICA, MICB, MINK1, MIPEP, MKRN3, MLLT1, MMP1, MPP1, MPPE1, MSN, MSX2, MXI1, MYO18A, MYO9A, NAA10, NAA20, NACA, NAGLU, NAT8, NAT8B, NDN, NDST2, NDUFB10, NFATC1,
NFATC2, NFATC4, NFE2, NHLH1, NME3, NOX3, NPAS2, NPHP1, NPHS2, NPM1, NR6A1, NRBP2, NUDT1, NUDT6, NUMB, NXNL1, OGT, OSBPL10, OXCT1, P2RX4, PABPC4, PAPPA2, PAPSS2, PAX8, PBX1,
PCDH18, PDE3A, PDE5A, PDLIM3, PDZK1, PDZK1P1, PFDN2, PHC1, PHEX, PHF21B, PIGQ, PKMYT1, PKN1, PKNOX2, PLEKHJ1, PODNL1, POFUT4, POLE3, PPFIA4, PPIL4, PRKAG2, PRMT6, PRMT7, PRPSAP1, PRSS1,
PRSS2, PRSS3, PRSS3P2, PSMD13, PTBP1, PTER, PTP4A3, PTPN12, PURB, PXDN, PXN, QPCT, RAB11A, RAB27B, RABGAP1L, RAD51, RAD54L2, RAG2, RANBP17, RANGAP1, RASGRP1, RASGRP4, RAX, RBBP4, RBBP7,
RBM10, RBM45, RBP3, RDH10, RDH12, RECK, RETSAT, REV1, RGS20, RHEB, RHEBL1, RIOK3, RNASE12, RNF133, RNF145, RNF149, RNPS1, RPL15, RS1, RUNX1T1, RUNX2, RXRG, RYR1, SAP30BP, SCEL,
SCUBE1, SDHB, SEC22C, SEMG1, SEMG2, SERPINA1, SERPINA10, SKP1, SLC10A4, SLC13A2, SLC16A4, SLC16A6, SLC17A6, SLC25A36, SLC26A2, SLC27A1, SLC2A2, SLC2A5, SLC4A4, SLC5A6, SLC6A1, SLC6A12, SLC7A7, SLCO1A2, SMAD5,
SMAD6, SMARCA2, SMO, SMPD2, SNAI1, SNCG, SNRPB2, SNTA1, SOAT1, SOCS6, SOS2, SPAG9, SPDEF, SPRR3, SPRYD3, SRD5A1, SRM, SRP14, SRY, SSBP4, SSX1, SSX2, SSX2B, SSX3, SSX4,
SSX4B, SSX5, SSX6P, SSX7, SSX8P, SSX9P, ST6GALNAC6, STAT5A, STAT5B, STK24, STK4, STOM, STRADB, STRN, SUCLA2, SUCLG1, SULT1A1, SULT1A2, SULT1A3, SULT1A4, SULT1C3, SULT1C4, SULT1E1, SUPT5H, SV2C,
SYNPO2, TAF12, TAF1B, TANK, TAOK2, TAP1, TBCD, TCF3, TCN2, TDG, TFAM, TKT, TLX3, TMEM147, TMEM171, TMTC1, TNFRSF4, TNKS, TOMM20, TPT1, TPT1P8, TPTE, TPTE2, TRGV1, TRGV2,
TRGV3, TRGV4, TRGV5, TRGV8, TRHR, TRIM26, TRIM36, TRIM43, TRIM43B, TRIM49, TRIM49B, TRIM49C, TRIM49D1, TRIM49D2, TRIM51, TRIM51G, TRIM64, TRIM64B, TRIM64C, TRIM67, TRIM77, TRIP11, TRIP4, TRIP6, TRO,
TRPC1, TRPC4, TRPM6, TSKS, TSPAN3, TSPAN31, TTC13, TTI1, TTK, TUBA1A, TUBA8, TUBB, UBR5, UPK2, UPP1, USP9X, VEZF1, VIL1, VIPR1, VPS16, VSX1, WNT2B, WNT7A, XRCC4, YWHAE,
ZBTB46, ZBTB48, ZCCHC8, ZDHHC20, ZDHHC3, ZMYM3, ZMYM5, ZNF148, ZNF207, ZNF384, ZNF446, ZNF454, ZNF574, ZP2
